Cell type: Myeloid-derived suppressor cell, Liver, Hepatocellular Cancer
Species: Homo sapiens
Database: CellMarker 2.0
Cell Ontology: CL:0000889
Papers: Hepatoma-intrinsic CCRK inhibition diminishes myeloid-derived suppressor cell immunosuppression and enhances immune-checkpoint blockade efficacy. Gut 2017 (PMID 28939663)
Tissue: Liver
Condition: Hepatocellular Cancer

Marker genes (2):
- ITGAM (integrin subunit alpha M): experiment (PMID 28939663)
- CD33 (CD33 molecule): experiment (PMID 28939663)
